Transcription factor: ceh-82 (Homeobox domain-containing protein)
Species: Caenorhabditis elegans
Database: TFLink, small- and large-scale evidence

Targets (2190):
acer-1, unc-85, gex-3, xnp-1, unc-94, hrpr-1, rpsa-1, atp-2, gfi-3, jnk-1, cogc-4, mpdu-1, ced-5, col-138, egl-21, crh-1, ipgm-1, agef-1, pqn-70, vha-12, klc-1, dnc-2, bli-6, klp-18, tost-1,
rbr-2, air-1, cye-1, nucb-1, tlk-1, car-1, gtbp-1, mppa-1, vha-10, gcc-1, tin-9.1, cyp-33C4, mccc-1, trap-4, tbb-1, tram-1, cap-2, usp-48, sdha-1, gen-1, got-1.2, teg-1, mdt-18, pptr-2, arrd-18,
wdr-46, thoc-3, lin-10, btb-14, ubc-18, cfim-1, kin-20, kin-14, swt-4, sftd-3, ccz-1, mrpl-49, polh-1, bigr-1, arx-7, rad-51, acl-8, lin-40, aagr-3, ceh-93, rsp-7, btf-1, klp-7, cox-6B, usp-46,
lin-14, lin-46, sax-2, haf-3, rde-3, calu-2, mrpl-55, cua-1, hmg-4, rpt-2, gcn-2, npp-18, nlp-4, nhr-64, pfd-3, znf-207, lsd-1, pccb-1, unc-50, sem-5, lin-15B, fbxa-66, cox-6C, ddx-17, dlat-2,
dnj-19, ceh-20, rab-5, cdc-7, acy-3, mdt-8, glit-1, set-6, gfat-1, trm-2A, aat-3, rga-8, tppp-1, ego-2, islo-1, ufd-3, rpl-28, lgg-3, larp-1, rpia-1, rpl-19, rpl-41.2, unc-116, ints-11, syd-2,
rha-1, bir-1, dpy-26, rps-15A, ndc-80, erp-44.1, jmjd-1.2, rbm-39, npp-10, ess-2, col-38, mrps-15, gpa-7, ddp-1, swp-1, dcaf-1, bath-40, tmbi-4, cts-1, lmp-1, rfp-1, wdr-60, paa-1, slc-25A42, clec-53,
ntl-11, ymel-1, clp-4, stt-3, cul-4, his-4, rskn-1, rack-1, supr-1, rpl-18, fnta-1, ftt-2, met-1, nuo-1, plp-2, rpoa-1, nhr-49, cox-10, rpn-11, mrg-1, dcap-1, pgal-1, eif-1.A, lin-13, nape-1,
prpf-4, gst-27, tba-2, brc-1, rps-13, cox-6A, acs-4, algn-13, mltn-1, ceh-38, ran-3, isw-1, emc-6, symk-1, tag-77, ned-8, kle-2, hyls-1, kel-1, erfa-3, allo-1, jmjc-1, emb-1, snpn-1, cul-3,
ucr-1, kgb-1, cyn-15, cfim-2, ikke-1, ints-2, rps-7, rbpl-1, sel-12, rfc-4, rpb-5, gtf-2E2, zip-9, ufd-2, rps-5, taf-6.2, polq-1, vha-8, dhs-1, epc-1, rpl-35, ipla-6, imb-2, hecd-1, gmeb-1,
lnp-1, calm-1, pole-1, cest-32, ugtp-1, teg-4, phm-2, snx-3, cdk-12, gfm-1, maa-1, zhit-1, arf-5, daf-41, jtr-1, mev-1, kbp-5, egl-4, rab-18, smc-4, ruvb-1, asg-1, rpl-13, chmp-7, fbxb-88,
plrg-1, rpl-14, lin-36, mlk-1, sdc-2, uba-2, rde-2, mdf-1, daf-10, sup-36, flap-1, srh-2, cey-4, cdt-1, rpl-15, kel-3, srh-16, gbas-1, pas-7, adr-1, his-41, trap-2, mlcd-1, nfyc-1, ubc-7,
nhr-142, duo-3, nhr-48, dao-5, pifk-1B, hip-1, cap-1, prx-19, wee-1.3, aps-1, snr-1, zip-1, snx-13, micu-1, cel-1, calf-1, riok-1, fbxa-3, capg-1, rab-7, lsm-7, gtsf-1, ech-4, immt-1, cdf-1,
malt-1, trpp-10, bcl-7, let-754, nol-10, tsp-21, coa-3, eif-1, wdfy-3, mtch-1, akt-2, mboa-2, mcm-4, mek-1, arv-1, vps-45, ppm-1.H, bre-4, sir-2.1, gst-31, rpb-4, nap-1, dnj-14, hcp-1, mif-3,
rpl-7A, orc-1, fkb-7, neto-1, rpb-3, ldp-1, ubq-1, exos-4.1, srz-42, taf-12, nkb-3, dyf-3, amph-1, fzy-1, ept-1, pck-1, ceh-100, coa-4, psf-2, sec-22, sas-4, metl-1, vps-39, pbs-2, mrpl-35,
cah-4, cpf-2, lec-2, chc-1, sdz-35, lin-61, hpk-1, cct-7, abce-1, pgk-1, pcf-11, unc-59, ucr-2.1, rpoa-12, erh-1, copd-1, nfi-1, oaz-1, idhg-1, ric-7, exoc-7, ile-1, mig-38, pdhb-1, sop-2,
alg-5, srh-269, otub-1, rps-12, svh-2, tank-1, ubxn-6, mig-22, gpr-2, tag-52, mcm-10, nlf-1, skpt-1, hsp-90, sdhd-1, seip-1, ins-39, sas-6, nhr-15, npp-16, lpd-2, piit-1, cdk-1, bag-1, ztf-3,
daf-1, prmt-9, rplp-2.2, rpl-39, ztf-7, mdt-26, atp-3, eaf-1, snpc-1.1, ppk-1, rpl-27, glb-18, osgl-1, fic-1, cpz-1, nhr-228, ogt-1, let-99, pcm-1, com-1, snr-7, zig-1, ubh-4, pab-2, cyp-33C6,
fbxc-19, spr-4, gap-3, hcp-6, pde-6, col-72, zyg-1, arf-6, klp-19, wrt-3, cyc-1, ceh-92, taf-10, chch-3, dnj-25, set-26, mys-1, usp-3, fbxa-90, uvs-1, manf-1, unc-70, dnj-28, sod-2, dnj-1,
bra-1, mpst-3, lsm-5, srz-85, rad-54.L, mnk-1, lpd-7, tbc-3, col-8, ccdc-47, lpd-9, fum-1, cka-2, dld-1, rsu-1, clec-104, sec-15, prmt-1, srm-3, hrpf-1, pash-1, ooc-3, rnp-2, dpm-3, chk-1,
rnr-1, spcs-1, toe-1, fubl-1, cpf-1, gly-9, his-72, rps-14, dot-1.1, bub-1, zyg-9, fem-2, tufm-2, cla-1, ave-1, bath-36, ttc-7, ify-1, rpn-12, ubc-6, pas-1, lin-38, rpl-32, paqr-2, set-21,
sqv-6, rpl-4, bir-2, scc-2, puf-12, cogc-2, cdc-42, mbk-2, abcf-2, unc-7, pola-1, lin-35, nex-1, pph-4.1, sur-7, hrpa-1, sqv-3, ssup-72, aco-2, slrp-1, tag-342, mib-1, nurf-1, unk-1, fbxa-152,
daf-5, ragc-1, spdl-1, GluClX, rps-3, sms-2, nfm-1, aldo-1, rpb-6, ssl-1, tag-124, mig-5, nsun-1, rgr-1, cdk-4, timm-17B.1, dpy-30, npp-12, dxbp-1, enu-3.1, pals-27, spn-4, pvf-1, rps-8, W01C8.5,
gsy-1, unc-69, uso-1, taf-4, hsb-1, xbx-6, cas-1, cept-2, mcp-1, ints-9, pfd-6, btbd-10, snpc-3.4, pdl-1, ran-4, frm-3, cyp-33C5, glp-4, gpi-1, lmd-2, lpd-3, hmg-20, rpl-10L, rps-26, daf-31,
mai-2, hil-2, sri-5, npp-7, otub-2, ostb-1, pfd-4, idh-1, bud-31, cey-1, pqn-87, gdh-1, mrpl-17, mrps-17, copa-1, nhr-1, his-35, rbm-26, szy-20, ril-2, mec-6, sdc-1, rad-54.L2, arx-5, twf-2,
tnt-2, wapl-1, lron-10, cox-16, dhs-11, pcca-1, sds-22, cdt-2, enol-1, dohh-1, rbm-5, hrpu-1, denn-4, scpl-3, rsp-3, flcn-1, ldh-1, unc-38, rps-20, ife-4, lin-5, tos-1, snr-3, ima-2, rpt-3,
nspc-17, vhp-1, psf-1, tra-4, capg-2, mdt-22, gly-12, tpp-2, srf-3, plp-1, syf-1, tre-1, fcd-2, vps-33.2, adm-4, rpb-8, his-1, fat-3, wwp-1, asic-2, par-1, nbet-1, lec-1, cisd-3.2, atg-16.1,
tbb-2, rbm-7, gmn-1, mrt-2, mei-1, clic-1, rpt-5, rpl-34, pqn-20, hcf-1, pat-4, mrpl-15, lmn-1, sep-1, fbxc-33, dlk-1, mel-46, smgl-1, cdk-7, gfl-1, coh-1, vab-10, pas-5, cebp-1, syp-2,
algn-6, mrpl-37, tag-267, haf-6, pcmd-1, eif-3.H, clh-5, ttc-37, mat-1, smc-3, rbbp-5, his-3, exos-3, dnj-11, npp-3, lis-1, col-167, pas-3, ahcy-1, clu-1, ric-19, tag-65, kin-1, dlc-1, crn-7,
mrps-21, zipt-9, rps-17, nxf-1, fipr-17, nhr-3, unc-45, bath-38, pdi-2, rsp-6, fbxa-37, ran-5, suco-1, suca-1, vang-1, cct-6, nasp-2, syf-2, vps-32.1, spr-1, fubl-3, mett-10, rpn-6.1, baf-1, coa-5,
cJTB-like, hmg-1.1, ham-3, tyr-3, let-391, tctn-1, hil-3, rbm-3.2, knl-1, fbxa-13, mce-1, natc-1, cnb-1, rpn-8, paqr-1, ppm-2, lrk-1, rom-4, mlc-5, ugt-28, nola-3, rpt-4, chup-1, ints-5, tbc-1,
mekk-3, cyp-13A2, ndk-1, alg-1, zfp-3, fbxa-222, hpr-17, cpn-3, hlh-30, gly-13, ahsa-1, cnk-1, ccm-3, brc-2, hsp-16.41, eif-3.B, eif-3.C, mrps-7, mesp-1, stc-1, rpl-7, taf-8, nstp-10, coq-3, pus-1,
cup-5, imb-1, tbc-20, rsp-5, rpc-1, dhhc-7, hrpf-2, cpt-2, prmt-5, fbxa-150, lsl-1, sfxn-1.2, praf-3, ubxn-1, sco-1, fbxc-54, pcdr-1, hil-7, orc-5, athp-1, nra-2, vps-51, cab-1, tasp-1, pbs-3,
abts-1, cox-14, hmg-11, nmtn-1, erm-1, tent-5, ccf-1, ubc-22, elpc-2, lin-59, pigm-1, cyk-4, rsp-1, rab-11.1, pch-2, pas-4, eef-2, unc-1, hinf-1, ppm-1.D, sec-24.1, ska-3, nhl-3, mafr-1, gcn-1,
pbs-4, pix-1, czw-1, idha-1, imp-2, let-413, cyp-33C8, col-94, tag-281, eif-2Bepsilon, sym-3, ocrl-1, exoc-8, rbm-25, pcaf-1, ppfr-1, mbk-1, sucl-1, saps-1, nol-56, tcab-1, mut-15, hgap-1, epg-2, pdi-6,
tba-1, unc-23, xpa-1, snrp-40.1, app-1, polk-1, utx-1, rbg-3, rps-25, icd-2, inx-7, txdc-9, coel-1, gpr-1, fld-1, unc-76, ent-6, ari-1.1, pik-1, mog-4, sdhb-1, git-1, rnp-6, epg-6, puf-9,
pcn-1, urm-1, unc-40, rbg-2, nduf-9, sup-26, tcer-1, ent-2, mrps-35, umps-1, cpna-3, asg-2, rpt-1, rpa-1, jph-1, npp-23, spd-5, gid-8, wrm-1, eif-2Bgamma, rgef-1, srpa-72, strm-1, ugt-18, pro-3,
rpn-2, icmt-1, sur-2, dli-1, kin-29, ncap-1, mrpl-44, ubxn-3, lin-54, let-716, zip-2, smg-8, cyb-3, aly-2, hsp-3, lmtr-3, let-504, sup-37, sna-2, hsp-1, sld-2, mex-1, svh-5, srd-4, anc-1,
cyl-1, rpb-12, sec-61.A, snap-1, moag-4, dnj-22, selt-1.1, tufm-1, rpn-13, npp-9, clec-87, ppm-1.G, goa-1, sdc-3, C51G7.1, tofu-1, eif-3.D, rab-14, csn-1, tbc-18, clec-126, rop-1, mak-2, hif-1, dna-2,
pqn-68, eea-1, stau-1, rfl-1, bet-2, eef-1B.1, cku-80, marb-1, eef-1A.1, col-71, mca-2, elpc-4, atad-3, pqn-39, mbf-1, rpn-9, fbxb-85, cnt-1, unc-112, daf-19, cnep-1, lsy-13, mrpl-12, scd-1, aex-5,
pfkb-1.1, hda-6, rrf-3, srpa-68, nkb-1, vha-16, mel-32, pigb-1, smu-2, kbp-4, nxt-1, top-2, lsm-1, knl-3, lin-49, sup-46, act-1, mif-4, lec-4, pid-3, rtfo-1, prp-19, mrpl-28, mut-7, nfx-1,
mars-1, ptl-1, pak-2, txt-14, lin-23, ehs-1, vps-28, evl-14, ajm-1, atp-4, lbp-4, hmgr-1, srp-7, mec-12, nmat-2, mtss-1, jhdm-1, atx-2, ztf-17, rnf-1, psf-3, ire-1, gbf-1, immp-1, hda-1,
zipt-11, dhhc-14, gpd-3, usip-1, cdc-6, nrde-4, daf-3, ekl-1, ttb-1, fbxc-23, ints-4, eif-3.J, eif-3.G, nac-3, hal-3, tofu-5, dpy-22, rbg-1, dcp-66, vps-33.1, mak-1, atg-13, nhx-5, snr-4, tbck-1,
lin-9, akap-1, tads-1, lin-25, rpac-19, mut-16, nas-10, hint-3, exos-8, larp-5, sec-16A.2, let-721, abhd-5.2, srz-97, ubc-9, pkc-1, efl-1, aars-1, ncbp-1, abhd-11.2, mog-5, nhr-65, zfp-1, sftb-2, isy-1,
enpl-1, hsp-60, pigx-1, smk-1, mdt-1.2, rps-11, ifet-1, ipla-7, eif-2Bbeta, gly-5, sta-1, miz-1, cct-5, txt-19, maco-1, snr-2, mrp-2, jmjd-4, eif-2gamma, ptps-1, tars-1, ceclc-5, rab-3, kars-1, rde-10,
unc-119, hpo-11, pms-2, spd-2, thoc-7, unc-44, cbp-1, cogc-6, cox-4, his-48, lem-4, apa-2, hpo-9, lido-18, agl-1, dpy-23, let-60, ltd-1, ubc-3, nhr-256, mcm-7, dnj-12, ippk-1, wts-1, ncs-2,
trap-1, pqn-71, gtf-2H2C, cyp-33C7, srr-10, maea-1, ztf-9, ift-43, mag-1, wve-1, ccch-1, pges-2, nhr-255, cyn-10, trm-1, par-2, lfi-1, lgl-1, arx-4, npp-15, apm-3, cdgs-1, spg-7, attf-3, arrd-19,
exo-1, tag-325, atfs-1, zipt-7.2, ubc-12, arp-11, sams-3, gpa-9, rde-8, copz-1, rsy-1, atp-5, epg-5, par-5, FKBP-2, sec-61.G, slc-36.4, exos-2, snu-23, tag-123, lmd-1, rpl-9, rbm-12, mes-2, atg-3,
cyc-2.1, tag-294, col-2, rib-2, cdc-73, str-12, wdr-23, nfya-1, rsp-2, gpd-2, sax-7, mcrs-1, gpb-2, ddx-19, cdc-48.2, maph-1.1, acs-19, znf-598, taap-1, snfc-5, spe-39, kvs-3, rbmx-2, atgp-1, ppfr-2,
lep-2, dnsn-1, hpo-10, lmd-3, mpz-5, ubr-5, vps-36, act-2, aqp-9, dhs-8, snx-1, ima-1, nmt-1, plpp-1.3, spd-1, smgl-2, daf-15, pri-2, aakb-2, htz-1, hsr-9, aip-1, plk-1, tbcb-1, cdkr-3,
vps-37, dhhc-9, hpo-35, lex-1, acs-21, eas-1, simr-1, pbrm-1, cpna-5, orc-3, metl-2, npp-5, srw-82, rfc-2, nol-58, npp-13, apg-1, unc-36, lem-2, lst-6, mel-26, ife-3, ugt-20, fem-1, ptrn-1,
pole-4, atp-1, pen-2, algn-14, ril-1, cct-8, rpl-6, pde-12, gasr-8, myrf-2, mrpl-36, atg9, cup-14, hxk-1, ifbp-1, ints-1, sir-2.2, osm-11, abu-13, vamp-7, unc-14, pan-1, lact-3, vps-60, vha-14,
taf-11.3, twk-13, uri-1, nhr-56, mrpl-47, panl-3, tag-266, smr-1, unc-32, epg-8, dnc-1, pfd-1, usp-14, cup-15, dnj-9, npp-19, sws-1, mboa-7, rad-23, sel-9, cee-1, cids-2, snr-6, mrpl-40, mca-3,
tbcd-1, vbh-1, col-117, vpr-1, tbc-11, ptr-24, imb-3, nhr-14, pbs-7, pri-1, fars-1, hsp-6, popl-7, smu-1, tim-1, hut-1, lin-53, cest-26, cdc-48.3, mmcm-1, cchl-1, smg-2, snt-2, lin-66, unc-115,
eat-6, acs-2, wdr-20, sng-1, pafo-1, drn-1, gly-7, adm-2, tag-322, chat-1, idh-2, nas-4, mrpl-1, dscc-1, oga-1, rsp-8, nhr-85, sea-2, acl-2, cyk-3, suf-1, tftc-1, rpl-30, lgg-1, gpa-1,
nipi-3, gei-14, rps-6, gpc-2, iffb-1, prp-6, snb-1, cra-1, figl-1, phip-1, snu-66, egg-5, eor-2, hcp-4, rps-9, rbf-1, smc-5, sut-2, akap-17A, mrpl-18, rga-2, ubxn-2, ceh-39, mnk, bcmo-2,
hat-1, pnc-1, trr-1, rsl-24D1, rbm-3.1, ppm-1.A, dvc-1, prp-8, frm-10, efr-3, cor-1, rpl-38, col-98, sod-4, mrpl-2, sam-4, npp-14, aps-3, gut-2, rpl-31, rps-28, lonp-1, hsp-16.2, pho-11, mdf-2,
perm-3, snt-4, cest-5.1, ruvb-2, emr-1, pop-1, rocf-1, irg-2, copg-1, lst-5, dmd-6, dph-2, iscu-1, aipl-1, attf-5, spcs-2, xpo-3, mep-1, romo-1, rab-19, fbxb-58, tbc-6, pmt-2, unc-18, hlh-11,
zak-1, pbs-1, unc-16, ubc-21, ddo-2, ect-2, mpz-3, nhr-112, uggt-1, asb-2, tiar-1, swsn-1, rbc-2, taf-7.2, rps-4, nuo-3, rpl-8, nuaf-1, rpl-18A, spat-1, mask-1, kcc-2, lact-9, ekl-5, alh-1,
hcp-3, ekl-4, ubq-2, clsp-1, tom-1, tig-2, wdr-5.1, cccp-1, mrps-6, acr-12, gras-1, hpo-8, dagl-2, nrd-1, clec-57, enu-3.3, eif-3.I, lir-3, mes-6, set-4, let-70, cyp-25A4, lin-28, sys-1, nyn-2,
hst-6, vdac-1, exos-9, lim-9, copb-2, abl-1, cdk-5, tbg-1, gsp-2, hach-1, mab-20, memb-1, fib-1, fkb-1, lin-39, ida-1, trpp-9, algn-5, timm-23, sar-1, cmk-1, pars-2, clp-2, dnj-16, tfg-1,
nhr-58, edc-4, rgs-6, piga-1, nhr-237, nhr-119, hgrs-1, prcc-1, aak-2, blos-8, unc-43, impt-1, him-17, ulp-2, mrpl-39, pdhk-2, abhd-12, aptf-2, sax-1, ekl-6, rpl-26, ant-1.1, pqn-80, rsr-1, san-1,
ran-1, nol-6, mdh-2, dpf-3, pir-1, cebp-2, cdk-11.1, sbt-1, cutl-23, tin-9.2, ccar-1, atm-1, snf-6, eif-6, cal-5, akir-1, tgn-38, jun-1, nduf-2.2, acl-12, mma-1, npp-22, emb-4, xbp-1, acin-1,
spo-11, pdp-1, rrf-2, rad-8, syx-5, mrpl-16, mrpl-23, nsf-1, let-92, dnj-23, dnj-20, kup-1, cox-5A, rpl-37A, cgh-1, nhr-78, sly-1, klp-20, arrd-22, snpc-4, mrps-16, F45E12.5, cash-1, spat-2, xrn-2,
nmad-1, itsn-1, kin-10, rga-4, pfn-2, pfd-5, fbxa-128, rpl-21, rpl-22, acy-1, rps-23, sor-3, gei-6, daf-18, rrsr-1, dnj-13, rps-27, swsn-4, cdl-1, lsm-6, ccnk-1, ipla-2, gtf-2H3, mdl-1, let-858,
txbp-3, mai-1, gcy-28, imp-3, acdh-13, pals-22, shc-1, prp-31, unc-61, mtcu-2, glr-6, dhs-2, ccch-3, cec-5, tmem-107, fbxa-153, kbp-3, epg-7, aqp-10, smc-6, rsd-3, hmg-6, nhr-47, cec-3, tomm-20,
gopc-1, mre-11, stn-1, col-157, acl-6, ntl-2.1, eif-2Bdelta, fkh-7, cdr-4, did-2, rps-3A, iff-2, lido-7, cacn-1, strl-1, aps-2, tap-1, madf-10, mrps-31, ppk-3, drp-1, sqv-8, rpb-11, fubl-2, dnc-4,
num-1, eor-1, set-2, sue-1, ints-8, arx-2, rbx-2, eel-1, usp-39, pde-2, rae-1, taf-3, rpl-24, rbm-42, emb-5, tag-72, rpl-12, col-63, ppgn-1, unc-26, lntl-1, fust-1, npp-1, vps-4, cytb-5.1,
cdk-11.2, gta-1, agt-2, try-5, ivns-1, grk-1, utp-20, sftb-1, arf-1, dnj-8, dhs-25, rgs-1, swd-2.2, tdp-1, fbxc-44, gob-1, ttll-4, ric-3, cdk-9, emb-27, pph-5, myrf-1, nhr-40, frg-1, rha-2,
hrpk-1, arx-6, pro-1, dbt-1, nath-10, bath-42, wdr-5.3, hmgs-1, math-33, hex-3, rme-4, gcy-33, vha-9, eat-17, alh-9, rps-27A, hpo-29, sre-23, icd-1, zwl-1, rpn-3, lpd-6, rde-4, lit-1, mrps-24,
ttc-4, thoc-5, lin-7, csb-1, chst-1, hxk-2, haf-7, ech-2, skr-1, nhl-2, apt-9, his-24, flp-23, cav-2, nhr-32, rpl-11.2, mcm-2, zyg-8, rps-21, nduf-7, spk-1, skr-16, mrps-18C, sec-61.B, mob-3,
sym-4, tlp-1, scc-1, alg-2, swsn-3, rbx-1, gei-4, air-2, let-711, mrps-28, dyn-1, gst-43, moa-2, grld-1, pif-1, clc-2, ags-3, rpb-7, taf-5, mtm-5, aspm-1, aars-2, nefr-1, spe-48, cct-1,
eef-1G, cpsf-1, rplp-0, swsn-9, fkb-6, tag-353, mau-2, ttx-7, pmk-2, vha-11, cpz-2, nspf-1, arl-8, rme-6, dog-1, tns-1, imph-1, sma-2, knl-2, swt-1, sin-3, ife-2, zipt-1, dhhc-4, dus-2,
ckb-4, calu-1, cyn-3, rpa-2, grp-1, pptr-1, trap-3, uev-1, lsy-2, saeg-2, algn-10, ani-1, eif-3.E, grk-2, dlst-1, epn-1, his-2, dnj-10, tag-280, tir-1, cnnm-2, drap-1, act-4, twk-5, gad-1,
rpl-17, nhr-50, nra-4, chin-1, sgt-1, rpt-6, dsh-2, rps-10, ostf-4, gss-1, rpl-3, farl-11, sgn-1, atg-18, nuo-2, gpx-5, tag-30, pab-1, egl-30, atf-4, sdz-1, hid-1, marc-6, smg-1, lig-4,
unc-37, atg-16.2, dhc-1, fce-2, phf-34, gex-2, rps-18, tbc-14, plc-4, dhhc-1, fan-1, aakg-5, elb-1, row-1, bmy-1, rfip-1, hda-11, nhr-182, pabp-2, mtx-1, slc-30A9, ech-5, zip-4, unc-80, sph-1,
arp-1, unc-11, klp-11, pdxk-1, fbxa-63, eef-1B.2, hxk-3, ilkp-1, toca-1, parn-1, misc-1, try-3, nrde-2, gpap-1, dhhc-10, rbc-1, mans-3, mif-1, anmt-2, haf-2, ska-1, pinn-1, set-16, nsun-5, rpl-11.1,
vars-1, mrps-18A, abcf-3, nuo-6, cls-2, kbp-1, pdr-1, erfa-1, mrck-1, ash-2, sel-10, ubr-4, rpl-36A, pas-2, mdt-19, chd-7, ubc-19, avr-14, glo-4, skn-1, nhr-154, spas-1, madf-11, col-93, cyn-11,
spat-3, ben-1, cdc-37, gst-5, adk-1, sqd-1, npp-2, bub-3, sup-35, smo-1, serp-1.1, wrb-1, ehbp-1, vig-1, cic-1, got-2.2, rpl-10a, inx-13, apm-1, mcm-5, ego-1, npp-20, toc-1, nhr-68, mrps-18B,
mff-2, arx-3, iars-1, sars-2, sti-1, madf-2, ctns-1, vha-13, gsr-1, npp-8, sas-5, Y54G9A.7, kin-4, hgap-2, tmed-10, aha-1, unc-60, mppb-1, SRP54, pqbp-1.1, nhr-66, rcor-1, tipn-1, asd-1, ama-1,
apb-1, rps-24, eif-2beta, nos-3, pkc-3, slc-25A32, phb-1, cogc-8, col-185, chaf-2, rab-1, nog-1, wht-3, dcn-1, rheb-1, pfs-2, Y74C10AM.1, eat-16, pelo-1, rps-19, tub-2, sup-9, pas-6, atg-9, lsy-12,
hars-1, fipp-1, cyn-1, lbp-9, ufbp-1, hyl-2, srh-89, nprt-1, sop-3, npp-6, mrpl-20, rict-1, mek-5, crh-2, acc-4, fau-1, ubc-25, fbp-1, ain-1, dnj-29, dpy-27, aka-1, rpl-5, hsp-110, spr-2,
rpl-36, vha-1, ddx-15, pph-4.2, rsa-1, hpo-18, him-10, pig-1, xpo-1, vha-15, mpz-1, mtm-3, atf-6, fahd-1, mom-1, skih-2, cyn-7, madf-9, mog-3, pqn-21, vps-24, spds-1, npr-23, act-3, rpl-23,
krr-1, let-630, pqn-51, rom-5, tam-1, ima-3, cyb-1, ears-2, rilp-1, sip-1, rbd-1, ctf-4, vps-50, daf-16, mcd-1, mdt-6, bcat-1, acly-1, iff-1, tag-340, hrg-1, let-607, tsfm-1, disl-2, sma-9,
csc-1, cwc-15, rsa-2, cup-2, dad-1, crn-1, rund-1, tsn-1, tin-13, vnut-1, rps-29, isp-1, rpb-10, ergi-3, bra-2, gsa-1, unc-108, ubl-5, klp-15, ile-2, tres-1, rpl-23A.2, ddb-1, spt-16, fkb-2,
lem-3, rnf-121, cox-5B, smcl-1, hrpu-2, crt-1, cdc-14, hst-2, spc-1, hpr-9, mrpl-11, lev-9, stip-1, rme-1, sec-5, sod-1, pcrg-1, mics-1, rec-1, attf-2, rpl-35A, scyl-1, hel-1, jkk-1, swsn-6,
lgg-2, vps-25, egrh-2, gln-1, abtm-1, ndx-6, rps-15, mix-1, ifg-1, ift-81, pqn-59, mzt-1, lcmt-1, reps-1, cyn-4, nhr-136, pdi-3, unc-33, aly-3, rpl-29, gyf-1, pqn-27, patr-1, pde-4, natb-1,
cdc-48.1, dnj-5, ubql-1, icln-1, nifk-1, rnh-2, idhb-1, syd-9, phf-14, inf-1, clpp-1, unc-73, gst-20, cal-4, mrpl-45, snn-1, rft-2, madf-8, din-1, hmg-1.2, rgs-5, arid-1, pisy-1, rga-1, xnd-1,
hmp-1, pld-1, gmps-1, tmed-1, pqn-41, wip-1, zoo-1, rpn-5, uba-5, sec-12, ucr-2.2, sec-3, phb-2, drr-2, ssb-1
